Organism: Gallus gallus
Source: Gene Ontology annotations
Aspect: molecular function
Evidence codes: IBA biological aspect of ancestor; IEA electronic annotation

Genes annotated directly (1):
- AGL: enables, IEA; IBA

GO term: amylo-alpha-1,6-glucosidase activity
Catalysis of the hydrolysis of (1->6)-alpha-D-glucosidic branch linkages in glycogen phosphorylase limit dextrin. Limit dextrin is the highly branched core that remains after exhaustive treatment of glycogen with glycogen phosphorylase. It is formed because these enzymes cannot hydrolyze the (1->6) glycosidic linkages present.
Identifier: GO:0004135
Synonyms: amylo-1,6-glucosidase activity
Parent terms: is a alpha-glucosidase activity
